NONHSAG049247
Homo sapiens, miEAA, NPInter mature

microRNAs (12):
- hsa-miR-184
- hsa-miR-22-3p
- hsa-miR-25-3p
- hsa-miR-3184-3p
- hsa-miR-331-3p
- hsa-miR-363-5p
- hsa-miR-367-3p
- hsa-miR-423-5p
- hsa-miR-744-3p
- hsa-miR-874-3p
- hsa-miR-92a-1-5p
- hsa-miR-92b-3p
